Therapeutic Target Database, clinical trial target

Drugs by highest clinical status
Phase 1: FGI-101-1A6

Function: Binds to ubiquitinated cargo proteins and is required for the sorting of endocytic ubiquitinated cargos into multivesicular bodies (MVBs). Mediates the association between the ESCRT-0 and ESCRT-I complex. Required for completion of cytokinesis; the function requires CEP55. May be involved in cell growth and differentiation. Acts as a negative growth regulator. Involved in the budding of many viruses through an interaction with viral proteins that contain a late-budding motif P-[ST]-A-P. This interaction is essential for viral particle budding of numerous retroviruses. Required for the exosomal release of SDCBP, CD63 and syndecan. It may also play a role in the extracellular release of microvesicles that differ from the exosomes. Component of the ESCRT-I complex, a regulator of vesicular trafficking process.
Class: Ubiquitin-conjugating enzyme
Synonyms: Tumor susceptibility gene 101 protein; ESCRT-I complex subunit TSG101
Gene: TSG101
Target: Tumor susceptibility gene protein 101 (TSG101)
